head morphology variant
Caenorhabditis elegans, WormBase phenotype annotations

Animals exhibit variations in the form, structure or composition of any portion of their anterior end (which typically includes the anterior sensilla, pharynx and all muscles that are innervated by the nerve ring) compared to control.

Identifier: WBPhenotype:0000071
Parent terms: is a body region morphology variant; is a organism segment morphology variant
Child terms with annotated genes: nose morphology variant (13); head swollen (1); head notched (11); head protrusion (4); head twisted (1); head bent (4); head cavity (3)

Genes whose perturbation gives this phenotype (26):
- ref-1 (Regulator of fusion ref-1): (allele) WBPaper00004710; (RNAi) WBPaper00004710
- mal-4: (allele) WB:WBVar00241244
- sptf-3 (Specificity protein transcription factor 3): (RNAi) WBPaper00043906
- ceh-32 (Homeobox protein ceh-32): (RNAi) WBPaper00004825
- vab-10 (Calponin-homology (CH) domain-containing protein;GAR domain-containing protein;Microtubule-actin cross-linking factor 1;Nesprin-1;Spectrin beta chain): (allele) WBPaper00040080
- osm-11 (Notch ligand osm-11): (allele) WBPaper00032102
- pigv-1 (GPI mannosyltransferase pigv-1): (allele) WB:WBVar00241242
- vab-5: (allele) WBPaper00000031
- dnj-13 (DnaJ homolog subfamily B member 13): (RNAi) WBPaper00045536
- dpy-23 (AP-2 complex subunit mu): (RNAi) WBPaper00004187
- aps-2 (AP complex subunit sigma): (RNAi) WBPaper00004187
- mor-1: (allele) WBPaper00000214
- let-19 (Mediator of RNA polymerase II transcription subunit 13): (RNAi) WBPaper00024228
- sli-1 (E3 ubiquitin-protein ligase CBL): (allele) WB:WBVar00248920
- mor-2: (allele) WBPaper00000214
- sma-1 (Spectrin beta chain): (allele) WBPaper00000031
- vab-1 (Ephrin receptor 1): (allele) WBPaper00000214
- sma-8: (allele) WB:WBVar00144572
- sptl-1 (Serine palmitoyltransferase 1): (RNAi) WBPaper00031153
- lin-32 (Protein lin-32): (allele) WBPaper00065002
- vab-3 (Paired box protein 6 homolog): (allele) WBPaper00000214
- cwn-2 (Protein Wnt-2): (allele) WBPaper00035405
- nhr-59 (NR LBD domain-containing protein;Nuclear hormone receptor family member nhr-59): (RNAi) WBPaper00037678
- ascc-1 (K Homology domain-containing protein): (RNAi) WBPaper00031153
- wrn-1 (ATP-dependent helicase wrn-1): (RNAi) WBPaper00024206
- vab-2 (Ephrin RBD domain-containing protein): (allele) WBPaper00000214

Further genes annotated to more specific terms (23):
egl-27, sax-3, apa-2, glp-1, odd-1, dyc-1, pix-1, lat-1, vha-8, aptf-2, trr-1, odd-2, unc-23, hmg-1.2, lag-2, F42H10.3, dpy-20, pxn-2, lag-1, dpy-22, pvl-4, ehn-2, sel-8
